# SMO

Organism: Homo sapiens
Source: miEAA, miRTarBase mature

microRNAs (7):
- hsa-miR-125b-5p
- hsa-miR-20a-3p
- hsa-miR-218-5p
- hsa-miR-324-5p
- hsa-miR-326
- hsa-miR-331-3p
- hsa-miR-338-3p
